Organism: Homo sapiens
Source: Enrichr library DepMap CRISPR GeneDependency CellLines 2023
Set type: genes whose CRISPR knockout reduces the fitness of a cancer cell line
Resource: https://depmap.org/

Genes (434):
TMX2, ATP5MG, PIK3R4, YJEFN3, TADA2B, KDM5C, UBE4B, LIG1, PODXL, SMAD7, FPGS, FANCI, PROCA1, EP300, LGALS9B, HEATR6, FRG2B, TPRKB, COX6C, TMEM80, ZNF143, RER1, LRRC37A3, YME1L1, PRCC,
UMPS, SMARCD1, RNF40, FURIN, DOLK, UQCC1, RBM15, PTTG1, LCMT2, EBF1, MTHFD1, OR1E2, ATXN2L, SLC22A17, CREBBP, HCCS, GIGYF2, PPCS, BACH2, MRPS31, CCNC, DHODH, ZFAT, SDF2, BRPF1,
OR10H2, TBC1D10C, PDSS1, SLC38A2, EFR3A, ZNF281, DLST, C9orf78, NDUFB4, PGAP6, TEFM, CCNP, SLC20A1, FAM174C, NUDT16L1, TMEM41B, C1orf122, SEPSECS, SMIM3, COX5B, NDUFS1, DIP2B, ISYNA1, H1-8, RGPD4,
ZBTB9, MRPL18, CAD, SOWAHC, ENPP7, MED16, TBC1D10B, CCNT1, CIAO2A, FDFT1, NDUFC1, SETDB1, OR6C6, SUZ12, KCTD10, TOR2A, CTDNEP1, TRIM33, PALB2, MBTPS2, IDH3A, NAA30, ELOF1, MSL1, GAD1,
AJM1, SMG8, CAB39, ARHGAP11A, CASC3, BTAF1, MED19, HECTD1, KAT2A, TUBB2B, MZT2A, CLK2, SPAG5, H2AC25, PPM1G, OR1D5, RHOA, STAG2, XKR8, FBXO28, PPA2, OR2T2, ACTR3C, SLC25A38, PIK3CD,
FAAP100, EEF1D, MED7, ZNF217, SUCLA2, CIT, MIOS, CTAGE9, KRTAP10-1, SLC3A2, LSM14A, SCAF1, MRPL24, MARCHF9, SLC25A51, MRPS15, COQ2, ZNF593, DPM3, KRTAP9-6, OR2T8, GOLGA8R, NFRKB, EHMT2, ATP23,
ZMYND8, ARHGAP27, PAGR1, SULT1A1, ARPC2, LIN9, CEP131, CITED2, SELENOH, KAT6A, ASB6, COG4, CYP27B1, POLR2M, STAC3, PIAS1, GCSH, TROAP, HNRNPA1, SLC25A28, MED23, TCF3, DROSHA, SEMA3F, SUPT7L,
MRPS2, MARCHF5, CYFIP1, KLHDC3, DEFB129, ZRANB2, MEF2D, OR4N2, UNC80, CCNF, LCN10, GUCA2A, UBE2Z, PTPRCAP, RMND5A, UCHL5, TSC22D2, C2orf68, OR4C46, NDUFV1, SCG5, NDUFA1, SMARCA4, FOXO1, CBFB,
CCND3, LRRC45, OGA, PCM1, PHC1, ATF7, TRNAU1AP, DNAJA1, MYBL2, IRF4, ARTN, GCLM, UBE2H, MIMS1, GPI, PRDM10, ADAT3, ARHGAP45, VCF2, ABHD11, CDIN1, IMPDH2, USP18, LAMTOR1, PSPC1,
SLC4A7, LEMD3, EMC4, FAHD2A, DLD, SCYL1, MMGT1, SDHB, CEP43, P3H4, RUNX1, ATP1B3, CACNB3, GLRX5, ATP2B1, STK11, COG2, DHX29, PIM2, MYO15A, TAF11, BCL2, ALG9, CXCL1, COA5,
NIPBL, TEDC2, CDC25A, SNRNP48, UBE2Q1, OR10A7, BRI3, CEND1, PAXIP1, SFT2D3, RICTOR, MED13L, CUL2, MRPS30, LRP5, CEP55, H1-2, ZEB2, COX16, MYB, FASTKD5, CPD, MICOS10, AKIRIN1, EID2,
MED24, GOLGA6B, AIP, SERINC4, FAM50A, CTAG2, ZNF671, UNC50, TPK1, EEFSEC, SKIC2, IGF1R, TADA1, CKS2, PDCD6IP, NMNAT1, POU2AF1, BRIP1, TCERG1, B4GALT3, TMBIM4, BCL9, MANF, SSBP3, HSPA6,
EIF4E2, COX8A, CMIP, TSLIG3C, TAF13, FAF2, PSTK, NSMCE2, DSP, NDUFV2, PIK3R1, MEAF6, BARD1, ENSA, PDZD4, USP34, TUBD1, ADSS2, SLC7A11, RNF168, MAFK, USE1, NAMPT, DOT1L, LSM12,
H1-5, NDUFS2, DMKN, HNRNPA2B1, MEX3A, MBNL1, HDAC1, YPEL1, SIRT7, PACS1, NDUFA6, RARS2, NDUFA10, MT1A, CDK6, MCCD1, TADA3, MYG1, SRM, PCIF1, WAC, MED10, AKTIP, TSPYL1, TACC3,
CSRNP1, SEPHS2, H4C7, PARS2, TAF6L, DERL2, LACTB, XRCC2, FLCN, FDX1, TAF5L, BTBD17, MRPL58, IRS2, APC, SLX4, WDR83OS, PYM1, FKBP1A, AURKAIP1, TXNRD1, PDCD6, SLC25A5, MT2A, RAB13,
PAX5, LGALS7B, KRTAP10-9, EIF3K, NPB, MRPS25, STOX1, SUPT20H, NDUFB2, CSH2, DPY30, PRB2, NEK7, LST1, WDR48, EXOC2, NDUFB5, SLC2A1, RTTN, MRPS27, CYC1, LRRC71, FCHO1, MED13, TAFAZZIN,
MAPK14, ECSIT, LIAS, FAM229A, NDUFB8, ARHGEF5, CARS2, ERAL1, CNOT9, SCN1B, WASHC3, CARM1, WDR26, SHLD2, OXLD1, NDUFB6, KDM1A, RHOBTB3, STRIP1, H2AC7, SLIRP, PRPF39, ASF1B, LUC7L2, CEACAM6,
A3GALT2, LRRC37B, TNS2, VPS53, NDE1, IWS1, METTL17, NASP, UBIAD1

Gene list: JM1
